Organism: Rattus norvegicus
Source: miEAA, GO Annotations indirect mature

microRNAs (5):
rno-miR-34a-5p, rno-miR-30b-5p, rno-miR-30a-5p, rno-miR-181a-5p, rno-miR-30c-5p

microRNA set: cellular response to UV-C (GO:0071494)
